Organism: Schizosaccharomyces pombe
Source: PomBase single-locus phenotype annotations

Genes whose perturbation gives this phenotype (2):
- scs2 (VAP family protein): scs2-T39A,T40A (amino_acid_mutation, Overexpression, microscopy) PMID:39110593
- pps1 (CDP-diacylglycerol-serine O-phosphatidyltransferase Pps1): pps1delta (deletion, Particle size and count assay) PMID:39110593

Phenotype: normal plasma membrane-ER tethering
A cellular process phenotype observed in the vegetative growth phase of the life cycle in which Endoplasmic Reticulum tethering to the plasma membrane is normal. Normal ER to plasma membrane tethering results in correct localization of the ER.
Identifier: FYPO:0008294
Parent terms: is a normal endoplasmic reticulum localization
